Gene list: HSL1
Organism: Saccharomyces cerevisiae
Source: YeastEnrichr library PPI Hubs BioGRID 2018
Set type: interaction partners of the named gene

Genes (118):
- ABP140 (tRNA(Thr) (cytosine(32)-N(3))-methyltransferase)
- ADD37 (Add37p)
- AIM17 (Aim17p)
- ALA1 (alanine--tRNA ligase)
- AMD1 (AMP deaminase)
- ANB1 (translation elongation factor eIF-5A)
- APJ1 (Apj1p)
- ARB1 (ATP-binding cassette family ATPase ARB1)
- ARC1 (Arc1p)
- ARP8 (Arp8p)
- BIR1 (survivin)
- BRE1 (E3 ubiquitin-protein ligase BRE1)
- BUD27 (prefoldin-like protein)
- CAM1 (translation elongation factor EF1B gamma)
- CAT2 (carnitine O-acetyltransferase CAT2)
- CCR4 (CCR4-NOT core exoribonuclease subunit CCR4)
- CCW22 (pseudo)
- CDC11 (septin CDC11)
- CDC12 (septin CDC12)
- CDC13 (telomere-binding protein CDC13)
- CDC14 (phosphoprotein phosphatase CDC14)
- CDC20 (ubiquitin-protein transferase activating protein CDC20)
- CDC3 (septin CDC3)
- CDC33 (translation initiation factor eIF4E)
- CDH1 (Cdh1p)
- CMR1 (Cmr1p)
- CNB1 (calcineurin regulatory subunit B)
- CNS1 (HSP70/90 family co-chaperone CNS1)
- CUS2 (U2 snRNP complex subunit CUS2)
- DHH1 (DExD/H-box ATP-dependent RNA helicase DHH1)
- DRE2 (electron carrier DRE2)
- DRS1 (putative ATP-dependent RNA helicase)
- EAF7 (Eaf7p)
- ECM31 (3-methyl-2-oxobutanoate hydroxymethyltransferase)
- EST1 (Est1p)
- FZR1
- GCN2 (serine/threonine-protein kinase GCN2)
- GIN4 (protein kinase GIN4)
- GLN4 (glutamine--tRNA ligase)
- GLO3 (ADP-ribosylation factor GTPase-activating protein)
- GPM1 (phosphoglycerate mutase GPM1)
- HAB1 (Hab1p)
- HBT1 (Hbt1p)
- HEK2 (Hek2p)
- HGH1 (Hgh1p)
- HHT1 (histone H3)
- HHT2 (histone H3)
- HOF1 (formin-binding protein HOF1)
- HOG1 (mitogen-activated protein kinase HOG1)
- HSL1 (protein kinase HSL1)
- HSL7 (protein arginine N-methyltransferase)
- IPA1 (putative polyadenylation protein)
- ISW1 (chromatin-remodeling ATPase ISW1)
- KCC4 (serine/threonine protein kinase)
- KRE33 (ribosome biosynthesis protein KRE33)
- LAS17 (actin-binding protein LAS17)
- LIA1 (deoxyhypusine monooxygenase)
- LOT6 (flavin-dependent quinone reductase)
- LSC2 (succinate--CoA ligase (GDP-forming) subunit beta)
- MCK1 (serine/threonine/tyrosine protein kinase MCK1)
- MEP1 (ammonium permease MEP1)
- MGR3 (Mgr3p)
- MOB1 (Mob1p)
- MSB4 (Rab GTPase-activating protein MSB4)
- NAB2 (mRNA-binding protein NAB2)
- NAP1 (histone chaperone NAP1)
- NBP2 (adaptor protein NBP2)
- NCL1 (tRNA (cytosine-C5-)-methyltransferase)
- NGL2 (RNA exonuclease)
- NHP10 (Nhp10p)
- NMT1 (glycylpeptide N-tetradecanoyltransferase NMT1)
- NOT3 (CCR4-NOT core subunit NOT3)
- NOT5 (CCR4-NOT core subunit NOT5)
- PAH1 (phosphatidate phosphatase PAH1)
- PAT1 (deadenylation-dependent mRNA-decapping factor PAT1)
- PEX35 (Pex35p)
- PRX1 (thioredoxin peroxidase PRX1)
- PTC1 (type 2C protein phosphatase PTC1)
- PUF2 (Puf2p)
- PUF3 (mRNA-binding protein PUF3)
- RBD2 (putative rhomboid protease RBD2)
- REV7 (Rev7p)
- RGI2 (Rgi2p)
- RNH70 (Rnh70p)
- RNT1 (ribonuclease III)
- RRP5 (Rrp5p)
- RTT102 (Rtt102p)
- SBP1 (Sbp1p)
- SEC2 (guanine nucleotide exchange factor SEC2)
- SES1 (serine--tRNA ligase SES1)
- SHE3 (She3p)
- SIS1 (type II HSP40 co-chaperone SIS1)
- SLX5 (SUMO-targeted ubiquitin ligase complex subunit SLX5)
- SPS19 (2,4-dienoyl-CoA reductase (NADPH))
- SPT16 (chromatin-remodeling protein SPT16)
- SSA2 (Hsp70 family chaperone SSA2)
- SSE2 (adenyl-nucleotide exchange factor SSE2)
- TEF2 (translation elongation factor EF-1 alpha)
- THS1 (threonine--tRNA ligase THS1)
- TMA16 (Tma16p)
- TPK2 (cAMP-dependent protein kinase catalytic subunit TPK2)
- TRM13 (tRNA:m4X modification enzyme)
- UBP9 (putative ubiquitin-specific protease UBP9)
- UBX7 (Ubx7p)
- UTP5 (Utp5p)
- VAM6 (Vam6p)
- VMA13 (H(+)-transporting V1 sector ATPase subunit H)
- VPS27 (ESCRT-0 subunit protein VPS27)
- YAP3 (Yap3p)
- YDJ1 (type I HSP40 co-chaperone YDJ1)
- YDR034C-C (gag protein)
- YGR017W (uncharacterized protein)
- YGR210C (uncharacterized protein)
- YIG1 (Yig1p)
- YJR096W (aldo-keto reductase superfamily protein)
- YMR155W (uncharacterized protein)
- YPL257W-A (gag protein)
- YPR137C-A (gag protein)
